Organism: Homo sapiens
Source: GenCC gene-disease validity submissions

Genes (1):
- AIFM1 (apoptosis inducing factor mitochondria associated 1): strong (x-linked, Labcorp Genetics (formerly Invitae)) PMID:2593485 PMID:20362274; supportive (x-linked, Orphanet) PMID:20362274; strong (x-linked, G2P) PMID:20362274 PMID:23217327; strong (x-linked, PanelApp Australia) PMID:20362274

Disease: severe X-linked mitochondrial encephalomyopathy
Identifier: MONDO:0010437
